# Positive Regulation of Signaling (GO:0023056)

Organism: Homo sapiens
Source: Enrichr library GO Biological Process 2026
Set type: genes annotated to a Gene Ontology biological process
Resource: http://www.geneontology.org/

Genes (36):
VAMP3, TNF, EDN1, ADIPOQ, CLSTN2, NMB, INPP5F, ADAM23, PTPN23, HOMER1, NSF, CLSTN1, SNCA, SORCS3, SOX11, GATA3, ILK, RAMP3, CDKN2AIP, EDN3, POPDC1, DLG4, WLS, CLSTN3, NMU,
GRIK2, CD80, ECE1, RAB29, ANXA2, LGI1, SYT1, KCTD13, KISS1R, ADAM22, SCRIB
